Organism: Homo sapiens
Source: miEAA, HMDD precursor

microRNAs (1):
- hsa-mir-193a

microRNA set: Rhabdoid Cancer
